# alpha-(1->3)-fucosyltransferase activity

Organism: Arabidopsis thaliana
Source: Gene Ontology annotations
Aspect: molecular function
Evidence codes: IBA biological aspect of ancestor; IDA direct assay

Catalysis of the transfer of an L-fucosyl group from GDP-beta-L-fucose to an acceptor molecule to form an alpha-(1->3) linkage.

Genes annotated directly (3):
- FUT12 (fucosyltransferase 12): enables, IBA
- FUT13 (fucosyltransferase 13): enables, IBA
- FUT11 (fucosyltransferase 11): enables, IDA PMID:21515584; IBA

Identifier: GO:0046920
Synonyms: alpha(1,3)-fucosyltransferase activity; alpha-(1,3)-fucosyltransferase activity; alpha-1,3-fucosyltransferase activity
Parent terms: is a fucosyltransferase activity
Child terms with annotated genes: glycoprotein 3-alpha-L-fucosyltransferase activity (1)
